GO term: cytoplasmic side of Golgi membrane
Species: Macaca mulatta
Database: Gene Ontology annotations
Description: The leaflet of the Golgi membrane that faces the cytoplasm, including any protein embedded in, attached to, or peripherally associated with it.
Identifier: GO:0098548
Parent terms: is a cytoplasmic side of membrane; part of Golgi membrane
Aspect: cellular component
Evidence codes: IEA electronic annotation

Genes annotated directly (2):
- HID1 (HID1 domain containing): located in, IEA
- CFP (complement factor properdin): located in, IEA
